GO term: receptor catabolic process
Species: Sus scrofa
Database: Gene Ontology annotations
Description: The chemical reactions and pathways resulting in the breakdown of a receptor molecule, a macromolecule that undergoes combination with a hormone, neurotransmitter, drug or intracellular messenger to initiate a change in cell function.
Identifier: GO:0032801
Synonyms: receptor breakdown; receptor catabolism; receptor degradation
Parent terms: is a macromolecule catabolic process; is a receptor metabolic process
Child terms with annotated genes: low-density lipoprotein particle receptor catabolic process (1); Wnt receptor catabolic process (3); G protein-coupled receptor catabolic process (2)
Aspect: biological process
Evidence codes: IBA biological aspect of ancestor; IEA electronic annotation; ISS sequence or structural similarity

Genes annotated directly (3):
- NEDD4 (NEDD4 E3 ubiquitin protein ligase): involved in, IBA; IEA
- MVB12A (multivesicular body subunit 12A): involved in, IBA
- TGFB1 (transforming growth factor beta 1): involved in, ISS; IEA

Genes annotated directly: involved in, IEA (5):
BECN1 KIF16B PIK3R4 SH3GLB1 UVRAG

Further genes annotated to more specific terms (6):
BECN2, GPRASP1, PCSK9, RNF215, RNF43, ZNRF3
